Organism: Candida tropicalis MYA-3404
Source: Gene Ontology annotations
Aspect: biological process
Evidence codes: IEA electronic annotation

Genes annotated directly (2):
- MSU1 (Msu1p): acts upstream of or within, IEA
- PET127 (Pet127p): acts upstream of or within, IEA

GO term: mitochondrial RNA catabolic process
The chemical reactions and pathways resulting in the breakdown of RNA transcribed from the mitochondrial genome and occurring in the mitochondrion.
Identifier: GO:0000957
Parent terms: is a mitochondrial RNA metabolic process; is a RNA catabolic process
